mmu-miR-129-5p
Mus musculus, Enrichr library miRTarBase 2017

Set type: experimentally supported targets of a microRNA
Resource: http://mirtarbase.mbc.nctu.edu.tw/

Genes (326):
Trabd2b, Casz1, C12ORF29, Btg1, Tpm3, Znrf1, Ube2k, Utp25, Kdsr, Jkamp, Veph1, Nav1, Kif1c, Pms2, Tspyl5, Col4a1, Jdp2, Zfhx3, Pknox1, Triml1, Mtf2, Pacsin1, Lmna, Ybx1, Atxn3,
Rprd1b, Gabpb1, Lfng, Tfb2m, Lsm12, Isg15, Asxl2, Pgm2l1, Spen, Ybey, Fbxl18, Nanos1, Dcx, Tmppe, Hecw1, Zmat3, Rpf2, Cp, Synj1, METTL2A, Hjurp, Map3k1, Fkbp6, Nr2c1, Pphln1,
B3galt1, Fhip2a, Hs6st2, Grb14, Xpo7, Col8a1, Prokr2, Slc16a6, Nras, Mrpl19, Atg10, Nid1, Slc7a10, Hycc2, Arpc4, Nuak2, Sel1l, Cdc14b, Agtrap, Pds5b, Med13, Vcan, Bet1l, Pld5, Ahdc1,
Ccnd1, Lrrc8e, Hoxb3, Rfx3, Cgas, Mmp11, Fam161b, Slc23a1, Kcnj15, Fsd1l, Ocrl, Csf1, Ikzf1, Apba2, Kif11, Hoxc10, Kcnma1, Cox10, Cdyl2, Stxbp5, Homer1, Trim39, Pik3c2a, Nos3, Ildr2,
Cadm2, Crebrf, Usp2, Ppih, Camta1, Plekhm3, Dusp8, Pdzd2, Cflar, Itgb4, Tmod1, Lrrc58, Ptchd4, Nyap2, Fndc3b, Glul, Nr3c1, Apbb2, Sorcs3, Dtna, Peak1, Mob3c, Otud7b, C1ORF27, Arl16,
Cdh4, Ncoa1, Magt1, Hif1a, Zzz3, Slco3a1, Tectb, Gabra1, Auts2, Gprc5c, Bach2, E2f5, Limd1, Tcf23, Klk9, Tpp1, Pax2, Shisal1, Runx1t1, Vdr, Tmcc3, Jakmip1, Itga9, Agl, Clcn3,
Dapk1, Cpeb3, Efna5, Prdm16, Alpk3, ZNF778, Rspry1, Ifitm10, Rbm47, Spc24, Bean1, Bltp3b, Angel2, Rragb, Camkk2, Hyal1, Il11, Lpp, Hao1, Lpin1, Ccdc167, Smyd4, Chic1, C21ORF91, Ssbp3,
Polr1g, Gad2, Slc17a8, Stx3, Ptges3, Tm9sf4, Cnih4, Amer1, Dpy19l1, Cep97, Gdf3, Cspg4, Ammecr1l, Tmem50a, Kdm5a, Bcl11b, Tnfaip1, Fnip1, KIAA1755, Zfp263, Smarcc1, Dph6, Naaa, Acot2, Nrxn1,
Fyn, Ern2, Pou2f2, Klhl31, Map1a, Lpl, Ctbp2, Mthfd2, Cdk13, Mrpl17, Cdh12, Opcml, C17ORF75, Itgb6, Gpx5, Zfp280d, C8ORF34, Cdadc1, Cybb, Bace1, Hcn1, Chst1, Gjd4, Rnf152, Kcnc3,
Bicd1, Ro60, Sstr1, Phactr3, Bmp2, Kdm7a, Nfic, Egfr, C16ORF91, Hars1, Tirap, Lrrc4c, Hoxb1, Kif21a, Ubxn2b, Gnaz, Adrb1, Krt24, Cr2, Ndor1, Celf2, Tmpo, Ing5, Rad18, Rell1,
Edaradd, Ca8, Clpb, Arb2a, Pum2, Pmepa1, Plet1, Foxq1, Tnpo3, Ptprj, Arhgef9, Zbtb21, Mtcl3, Npm3, Runx2, KIAA0355, Dcaf6, Daxx, Peg3, Med16, Rnf11, Nucleolin, Dbndd2, Osbp2, Asph,
Sco1, G3bp2, Cpox, Dusp10, Cytip, Slamf1, Pdik1l, Lig4, Stx8, Ctdspl2, Ppara, Irak1, Atxn1, Mgll, Trio, Zbtb35, Prkd3, P4ha1, Sgms1, Brd7, Epg5, Rnf170, Parp3, Csnk1g1, Zic4,
Kremen2, Zyg11b, Yipf5, Ccdc32, Dlgap4, Arid3a, Glrx2, Mau2, Enpp3, Mob4, Amer2, Zfp641, Timm17b, Pcnp, Sp3, Rhoj, Slc1a3, Ptgr3, Ube2c, Prf1, Cbx6, Zfp329, Zmat1, Tnrc6a, Pak6,
Lsm11
